Organism: Homo sapiens
Source: Rat Genome Database disease ontology annotations
Evidence codes: IAGP association of genotype and phenotype

Genes annotated directly (1):
- SYNE4 (spectrin repeat containing nuclear envelope family member 4): IAGP from ClinVar; IAGP from OMIM; IAGP from ClinVar PMID:23348741; 3 more

Disease: autosomal recessive nonsyndromic deafness 76
An autosomal recessive nonsyndromic deafness that is characterized by prelingual onset with high frequency, progressive hearing loss and has material basis in mutation in the SYNE4 gene on chromosome 19q13.
Identifier: DOID:0110524
Synonyms: autosomal recessive deafness 76; AUTOSOMAL RECESSIVE NONSYNDROMIC HEARING LOSS 76; DFNB76; SYNE4-RELATED CONDITION; SYNE4-RELATED HEARING LOSS
Parent terms: is a autosomal recessive nonsyndromic deafness
